Organism: Homo sapiens
Source: miEAA, miRTarBase mature

microRNAs (80):
- hsa-miR-4434
- hsa-miR-642b-5p
- hsa-miR-3149
- hsa-miR-4795-5p
- hsa-miR-2682-3p
- hsa-miR-5006-3p
- hsa-miR-4755-5p
- hsa-miR-6792-3p
- hsa-miR-6816-5p
- hsa-miR-30c-2-3p
- hsa-miR-8082
- hsa-miR-320b
- hsa-miR-3976
- hsa-miR-3180
- hsa-miR-8085
- hsa-miR-877-3p
- hsa-miR-1249-5p
- hsa-miR-4649-5p
- hsa-miR-583
- hsa-miR-6077
- hsa-miR-211-5p
- hsa-miR-3121-3p
- hsa-miR-3177-3p
- hsa-miR-30c-1-3p
- hsa-miR-6832-3p
- hsa-miR-766-3p
- hsa-miR-7-5p
- hsa-miR-6762-5p
- hsa-miR-4534
- hsa-miR-4505
- hsa-miR-4691-5p
- hsa-miR-6788-5p
- hsa-miR-3151-5p
- hsa-miR-92a-3p
- hsa-miR-6731-5p
- hsa-miR-4691-3p
- hsa-miR-331-3p
- hsa-miR-6838-3p
- hsa-miR-6781-3p
- hsa-miR-1292-3p
- hsa-miR-3196
- hsa-miR-1193
- hsa-miR-6504-3p
- hsa-miR-3192-5p
- hsa-miR-9500
- hsa-miR-3124-3p
- hsa-miR-4694-3p
- hsa-miR-205-5p
- hsa-miR-4317
- hsa-miR-5703
- hsa-miR-4529-5p
- hsa-miR-432-3p
- hsa-miR-496
- hsa-miR-1911-3p
- hsa-miR-6729-5p
- hsa-miR-6868-3p
- hsa-miR-5787
- hsa-miR-6758-5p
- hsa-miR-193b-3p
- hsa-miR-6856-5p
- hsa-miR-6729-3p
- hsa-miR-2467-5p
- hsa-miR-4516
- hsa-miR-6845-5p
- hsa-miR-3187-3p
- hsa-miR-7108-5p
- hsa-miR-490-5p
- hsa-miR-4456
- hsa-miR-1296-3p
- hsa-miR-204-5p
- hsa-miR-6797-5p
- hsa-miR-4707-5p
- hsa-miR-4478
- hsa-miR-6749-3p
- hsa-miR-3180-3p
- hsa-miR-6515-5p
- hsa-miR-663b
- hsa-miR-3929
- hsa-miR-4802-5p
- hsa-miR-623

microRNA set: BCL9L
